Organism: Arabidopsis thaliana
Source: Gene Ontology annotations
Aspect: molecular function
Evidence codes: EXP inferred from experiment; IDA direct assay; IEA electronic annotation; NAS non-traceable author statement

Genes annotated directly (1):
- PAD3 (Cytochrome P450 superfamily protein): enables, IDA PMID:16766671; EXP PMID:19567706; IEA

Complexes and other annotated entities (1):
- Camalexin biosynthetic metabolon complex: enables, NAS PMID:31511315

GO term: dihydrocamalexic acid decarboxylase activity
Catalysis of the reaction: dihydrocamalexic acid = camalexin + CO2 + H+.
Identifier: GO:0010298
Parent terms: is a carboxy-lyase activity
